# chromium

Organism: Homo sapiens
Source: Harmonizome dataset GeneRIF Biological Term Annotations
Set type: biological term
Association: gene-biological term associations from literature-supported statements describing functions of genes
Measurement: association by literature curation

Genes (7):
- HIF1A (hypoxia inducible factor 1 subunit alpha)
- LCK (LCK proto-oncogene, Src family tyrosine kinase)
- MTF1 (metal regulatory transcription factor 1)
- STAT3 (signal transducer and activator of transcription 3)
- TLR4 (toll like receptor 4)
- TNFRSF11B (TNF receptor superfamily member 11b)
- TNFSF11 (TNF superfamily member 11)
